GO term: phosphoric diester hydrolase activity
Species: Bos taurus
Database: Gene Ontology annotations
Description: Catalysis of the hydrolysis of a phosphodiester to give a phosphomonoester and a free hydroxyl group.
Identifier: GO:0008081
Parent terms: is a phosphoric ester hydrolase activity
Child terms with annotated genes: cyclic-nucleotide phosphodiesterase activity (26); phosphodiesterase I activity (4); C-type glycerophospholipase activity (17); D-type glycerophospholipase activity (6); sphingomyelin phosphodiesterase activity (8); glycerophosphodiester phosphodiesterase activity (9); tyrosyl-RNA phosphodiesterase activity (1); protein adenylylhydrolase activity (1); glycerophosphocholine phosphodiesterase activity (1); glycerophosphocholine cholinephosphodiesterase activity (1); alkylglycerophosphoethanolamine phosphodiesterase activity (1); glycerophosphoinositol inositolphosphodiesterase activity (1); glycerophosphoinositol glycerophosphodiesterase activity (1); tyrosyl-DNA phosphodiesterase activity (2); phosphodiesterase activity, acting on 3'-phosphoglycolate-terminated DNA strands (1)
Aspect: molecular function
Evidence codes: IBA biological aspect of ancestor; IEA electronic annotation; ISS sequence or structural similarity

Genes annotated directly (6):
- APEX1 (apurinic/apyrimidinic endodeoxyribonuclease 1): enables, IEA; ISS; IBA
- APEX2 (apurinic/apyrimidinic endodeoxyribonuclease 2): enables, IBA
- GDPD3 (glycerophosphodiester phosphodiesterase domain containing 3): enables, IEA; IBA
- LOC521021 (ectonucleotide pyrophosphatase/phosphodiesterase family member 7): enables, IBA
- PLCXD3 (phosphatidylinositol specific phospholipase C X domain containing 3): enables, IEA; IBA
- SMPDL3A (sphingomyelin phosphodiesterase acid like 3A): enables, IBA; IEA; ISS

Genes annotated directly: enables, IEA (51):
- A0AAA9SR52
- ENPP7 (ectonucleotide pyrophosphatase/phosphodiesterase 7)
- GDE1 (glycerophosphodiester phosphodiesterase 1)
- GDPD2 (glycerophosphodiester phosphodiesterase domain containing 2)
- GDPD4 (glycerophosphodiester phosphodiesterase domain containing 4)
- GDPD5 (glycerophosphodiester phosphodiesterase domain containing 5)
- GPCPD1 (glycerophosphocholine phosphodiesterase 1)
- LOC132345669 (PI-PLC X domain-containing protein 1-like)
- LOC524642 (glycerophosphodiester phosphodiesterase domain-containing protein 4)
- LOC786996 (glycerophosphodiester phosphodiesterase domain-containing protein 4)
- MPPE1 (metallophosphoesterase 1)
- PDE10A (phosphodiesterase 10A)
- PDE11A (phosphodiesterase 11A)
- PDE1A (phosphodiesterase 1A)
- PDE1B (phosphodiesterase 1B)
- PDE1C (phosphodiesterase 1C)
- PDE2A (phosphodiesterase 2A)
- PDE3A (phosphodiesterase 3A)
- PDE3B (phosphodiesterase 3B)
- PDE4A (phosphodiesterase 4A)
- PDE4B (phosphodiesterase 4B)
- PDE4C (phosphodiesterase 4C)
- PDE4D (phosphodiesterase 4D)
- PDE5A (phosphodiesterase 5A)
- PDE6A (phosphodiesterase 6A)
- PDE6B (phosphodiesterase 6B)
- PDE6C (phosphodiesterase 6C)
- PDE7A (phosphodiesterase 7A)
- PDE7B (phosphodiesterase 7B)
- PDE8A (phosphodiesterase 8A)
- PDE8B (phosphodiesterase 8B)
- PDE9A (phosphodiesterase 9A)
- PLCB1 (phospholipase C beta 1)
- PLCB2 (phospholipase C beta 2)
- PLCB4 (phospholipase C beta 4)
- PLCD1 (phospholipase C delta 1)
- PLCD3 (phospholipase C delta 3)
- PLCD4 (phospholipase C delta 4)
- PLCE1 (phospholipase C epsilon 1)
- PLCG1 (phospholipase C gamma 1)
- PLCG2 (phospholipase C gamma 2)
- PLCH1 (phospholipase C eta 1)
- PLCH2 (phospholipase C eta 2)
- PLCL1 (phospholipase C like 1 (inactive))
- PLCL2 (phospholipase C like 2)
- PLCXD1 (phosphatidylinositol-specific phospholipase C, X domain containing 1)
- PLCZ1 (phospholipase C zeta 1)
- SMPD2 (sphingomyelin phosphodiesterase 2)
- SMPD3 (sphingomyelin phosphodiesterase 3)
- SMPDL3B (sphingomyelin phosphodiesterase acid like 3B)
- TDP1 (tyrosyl-DNA phosphodiesterase 1)

Further genes annotated to more specific terms (21):
ADPRM CCL5 CNP ENPP1 ENPP2 ENPP3 ENPP6 FAN1 FICD GPLD1 NAPEPLD PDE6G PDE6H PLD1 PLD2 PLD6 PRUNE1 SMPD1 SMPD4 SMPD5 TDP2
